Pc (Polycomb)
Drosophila melanogaster, ChIP-Atlas target genes

Method: ChIP-seq peaks within 5 kb of the transcription start site, averaged over public experiments; at most 1,000 genes are listed

Genes ranked by mean peak score (1000):
ORY kl-5 ap Vsx1 RNASEK Dfd vg Nmda1 AspRS grn Vsx2 Abd-B CG32102 CG10616 eyg cnc fzo otp unc-4 lbe caup Antp bi toy exex
CG43880 mod(mdg4) CG14659 CG14658 scro wg tin sim Sox21b ph-d cad fd96Ca CAH3 fd102C CG14762 L Doc1 mid Gpa2 Rubicon erm Der-1 ems oc abd-A
opa Doc2 vvl TER94 H15 unpg CG8026 CG45085 ss fd96Cb Ptx1 CG33096 CG33095 C15 inv mab-21 Pomp lab klar kn Drgx B-H1 noc Dr TfAP-2
Gbeta76C CG8765 CG15629 nub HGTX Sp1 srp CG13891 aux pdm2 so elB zen2 pb ey VhaM9.7-d sr btd tey pnr tup slp1 KP78b KP78a His1:CG33864
His1:CG33849 His1:CG33846 His1:CG33843 His1:CG33840 His1:CG33837 His1:CG33813 His1:CG31617 knrl jing wbl CG33454 CG33453 Lim1 grh bab2 Optix CG5194 Doc3 stc CG15269 Nepl8 sens-2 dac His2B:CG33868 twi
CG42741 lz c11.1 en mIF2 His2A:CG33865 His2A:CG33862 His2A:CG33850 His2A:CG33847 His2A:CG33844 His2A:CG33841 His2A:CG33838 His2A:CG33835 His2A:CG33832 rib sv lbl E5 toe Tpr2 Ste12DOR His1:CG33801 His4:CG33909 His4:CG33905 His4:CG33903
His4:CG33901 His4:CG33889 His4:CG33887 His4:CG33885 His4:CG33883 His4:CG31611 CG9380 eya His3:CG33866 His3:CG33863 His3:CG33860 His3:CG33857 His3:CG33854 His3:CG33851 His3:CG33848 His3:CG33845 His3:CG33842 His3:CG33839 His3:CG33836 His3:CG33833 His3:CG33815 His3:CG33812 His3:CG33809 His3:CG33806 His3:CG33803
His3:CG31613 D dachs bin SoxN Sox102F CG43439 CG32388 trh Trhn zfh1 Nup43 gsb His3:CG33830 His3:CG33827 His3:CG33824 His3:CG33821 His3:CG33818 His1:CG33804 OdsH upd1 His2B:CG33908 His2B:CG33906 His2B:CG33900 His2B:CG33888 His2B:CG33886 His2B:CG33884
His2B:CG33880 His2B:CG33878 His2B:CG33870 CG6023 ben His2B:CG33910 His2B:CG33902 CG43709 pnt SpdS Calr CG9427 CG8319 His2B:CG33904 His2B:CG33898 His2B:CG33896 His2B:CG33894 His2B:CG33892 His2B:CG33890 Dll His2A:CG33808 His1:CG33852 His1:CG33807 CG6933 salm
CG17145 bs ham svp gl Scr Gsc ro T48 dve Trx2 Edg84A Ccp84Ag His2B:CG33882 CG44666 repo Eaf6 His2A:CG33829 His2A:CG33826 His2A:CG33823 His2A:CG33820 His2A:CG33817 His2A:CG33814 His2A:CG31618 His1:CG33831
His1:CG33828 His1:CG33825 His1:CG33822 His1:CG33819 His1:CG33816 His1:CG33810 ara disco tsh CG42673 CG4766 pre-mod(mdg4)-O pre-mod(mdg4)-N pre-mod(mdg4)-AA nuf His2B:CG33876 His2B:CG33874 His2B:CG33872 Tango8 CG43711 CG43710 His2B:CG17949 eg retn salr
CG17698 ph-p Obp99c dmrt99B croc Hmx CG5500 CG7017 Poxm CG1421 CG11629 D2hgdh scramb1 Pgd Cyt-c1L disco-r eve Mesh1 ana cpo CG43658 Cys CG8087 CG8066 CG31313
CG14852 klu slp2 gcm2 dco pdm3 prd Cyt-b5 Drat dsx Obp51a Ir67a bb8 run Svil CG33229 pyx CLIP-190 slou fus Gpo2 Sox100B CG18467 Plp Gnf1
gcm Mtpalpha CG31709 mamo rpr Lrch fkh CG33798 Wnt10 wam drm Sox15 ci hth ct tio mael CG14451 Eglp2 esg CG7460 Hexim hh l(3)L1231 CG8635
CG44251 CG44250 CG13321 Awh CG3505 His4:CG33869 CG14450 CG11367 kni CG14974 Gle1 Ir48b mirr CG5608 His4:CG33881 His4:CG33879 His4:CG33877 beta3GalTII spen Ntan1 lms CG33635 CG13430 BORCS7 CG42851
CG1628 Su(z)2 CG8157 bnl His1:CG33834 GstS1 kairos CG6106 Diap1 mts Rack1 PRAS40 Liprin-gamma RpS23 CG31459 Hsp70Ba Pepck2 Mis12 CG7768 gsb-n sgl CG10064 Wnt4 CG32454 CG9953
Eip75B apt CG13323 for CG32816 PAN3 CG30456 ReepB His4:CG33899 His4:CG33897 His4:CG33895 His4:CG33893 His4:CG33891 CG9107 CG13996 CG11779 mRpS16 cg His4:CG33907 odd pyd corto bbg CG32486 18w
CG3436 nAChRbeta3 Spp CG10348 snf dhd TrxT Cdk7 CG4198 CG17764 PGRP-LC Sox21a ida smid SMSr B-H2 Sirt2 CG15696 CG42752 CG15167 RpS30 Mhcl peb SNF4Agamma Hsp70Bbb
Rtnl1 Mef2 CG4360 CG11560 rdx Burs Nsun5 CG42359 rn bbx Wdr62 CG11883 CG32264 spin CG31663 CG15358 chinmo Akt emc sbb CG8306 slgA tj CG5089 psq
CrebB upd2 Meltrin dar1 Rbf wit Faa CG32259 zyd heph CG14515 CG11899 sqz CG8160 Hr51 CG15930 CG16989 mub Lac Pka-R1 Sfp26Ad Gpdh1 Df31 Ac3 trbd
dmt wor Mid1 Ufd4 betaTub60D CG3650 sowah Hand Cph PGRP-LF Gss2 Gss1 Dolk CG42788 SCaMC ush Imp CG34159 RpL7 Ripalpha kay CARPB Psa Spindly IFT57
tou CG3407 NimC3 Sur Rgk2 Pepck1 CG45087 Ref2 rdgA chn hll Spn kuk l(2)10685 Rh5 H2.0 unc-5 Lsp2 Ir68b CG34241 CG10337 yps Sar1 Hers E(spl)m3-HLH
E(spl)m4-BFM CG10029 CYLD Bx ttk Sas10 mam CG12078 Ccs E(spl)m2-BFM vers jar Orct CG11050 rdhB toc CG11396 alpha-Man-IIb Psc Axn tai bab1 CG31275 Orct2 GckIII
Gr63a Lamtor4 Mbs bun CG44038 tara Pdk1 Vha55 Snx3 Galphai CG44037 CG17746 Rtf1 Not10 dpp EloC Ets21C CG32040 MESR6 CG3942 Gug CG6983 eEF1gamma betaTub56D ctrip
Mob2 jvl CG7747 Atg9 tws CG10939 Fili CNPYb Ama Ccz1 GATAe ftz-f1 Indy cno jus tna Oatp74D CG6333 scny Txl Ppat-Dpck CG34460 stumps CG34459 CG2003
shv crq CG4133 Maf1 Keap1 CG31798 CG17544 pkaap crp nebu CG6912 Tailor grp amd drn caps alphaTub84B wrapper alc Srrm234 CG7974 Hydr1 mwh velo Hsc70-4
kri S6k Gmap Tsp96F SppL NSD BOD1 CG42729 CG42728 HnRNP-K Ubi-p63E Sc2 cu IP3K1 shn RpL23A stai mys fs(1)h Lmx1a Snoo RpL3 CG6693 CG6689 tefu
Abl CG34232 CG13177 AGO1 Orai Oda smg CG5087 Btk obst-H olf186-M inc mad2 Ogdh Cpr73D Kah pyr put His4r drongo mtgo CG14657 CG9447 TP53INP CG31898
CG13386 raw Hph CG11700 Socs36E CG5783 CG17681 CG15155 CG9175 kraken CG4291 CG13949 lwr fy emb His2A:CG33859 His2A:CG33856 His2A:CG33853 Prosbeta2R2 RabX5 eff milt Jupiter CycH CG10280
CG43895 Nab2 BRWD3 MED14 ImpL2 stl cindr CG32532 lncRNA:CR43337 hppy mld CycB arr MESK2 CG46385 Tlk CG4630 CG3662 PCB CG30010 ITP shot cid cbc CG43101
Mapmodulin Elk CG42544 Nedd4 Edc3 CG7407 CG44001 CG44000 CG33995 CG31650 CG31516 vrs wol Scgalpha CG13930 CG13625 Uba1 CG32713 Enoph CG1113 Desat1 pain alph CG7567 CG31041
CG11470 Rm62 CAH15 eIF2A mib1 CG46427 CG17207 thr SmD3 scpr-C mrj Dpck CG3764 sick dock CG3862 vri hbs sced Egfr hfp Xrp1 Gale Dpit47 Adf1
px CG17726 His4:CG33875 His4:CG33873 His4:CG33871 mthl14 E(bx) pic TAF1B Invadolysin CG42759 zfh2 inaD Samtor ND-MLRQ CG3565 CG3548 ATPsynF saturn coro Ppa pico His1:CG33861 His1:CG33858 His1:CG33855
Vha68-3 CG30289 CG43085 CG3349 CG12163 CG12896 Pep coil Socs44A CG5114 mRpL53 CG33155 CG3106 Rx Nup205 RpLP2 CG32246 sisA Tsp wts dj-1beta Orp8 RpS28a CG43064 Reph
CG14589 CG10428 LpR2 Ptpmeg p alpha-Cat REPTOR CG30095 CG6040 Ser Vha68-2 kra SecS CG8788 CG44286 CG17991 tej Glut4EF Rop Ras64B Mgat2 CG17834 CG42354 RpL14 Nelf-E
CG6282 CG5989 Zasp52 pum CG10947 ATPsynO Egm sd vnd Mst77F CG31815 brat Ir48c CG18324 ens RfC4 ths wuho Top3beta Kr mRpL34 Top2 Dg CG10026 CG10949
Arpc2 cv-2 CG6052 CG4622 14-3-3epsilon Alp6 Ets97D Gp150 CG46339 Mpcp2 CG43246 CG12769 mRpL55 cdi ATPsynD SP555 RanBPM osp CG42238 Zip88E CG14864 pan CG7156 scrib Mul1
FoxL1 CG12947 rush wdb pins Nup44A ACC CG13096 Tm1 Syx17 CG15019 Arl6 atl Wsck Syx18 CG32344 robo2 hts NFAT bap CG12054 Nadk1a CG11788 CG10444 fuss
CG7798 ec Asator COX7AL2 CG10874 Rab26 Pc PIG-U CG13097 msn RpL8 CG7878 udd Cul4 MFS3 CG13587 Ent1 pros Reg-5 Orc4 ETH CG12849 mbm Ptpmeg2 CG11555
CG8369 bisc Trf2 CG9143 CG11413 aqz sens dsf CG9016 CG14434 mtd C1GalTA Nuak mldr Rpt4 CG17329 squ pont RpL11 Sirt6 Pcyt1 CG32313 Ids
